# Irs1

Organism: Rattus norvegicus
Source: miEAA, miRTarBase mature

microRNAs (3):
rno-miR-29a-3p rno-miR-30a-5p rno-miR-139-5p
